Transcription factor: KLF2 (KLF transcription factor 2)
Species: Homo sapiens
Database: ChEA3, Enrichr query co-occurrence library
Content: the 300 genes that most often appear with the factor in gene lists submitted for enrichment analysis

Co-occurring genes (299):
EGR1, DUSP12, FOS, KLF4, JUN, ZFP36, RHOB, BHLHE40, KLF6, JUNB, ATF3, TXNIP, SGK1, FOSB, TSC22D3, BTG2, NR4A1, NFKBIA, CDKN1A, DDIT4, GADD45B, DUSP6, VIM, CCN2, IER3,
SOCS3, ID3, ID1, IER2, RGS2, NCOA3, CCN1, DLEC1, THBS1, CEBPB, PPP1R15A, EMP1, JUND, PXDN, LGALS1, DUSP5, IFITM3, HSPB1, IRF1, ANXA1, CXCR4, MT2A, CD44, CEBPD, ZFP36L1,
ITM2C, NFKBIZ, EGR2, PHLDA1, ID2, AHNAK, S100A6, CSRNP1, S100A4, BTG1, AURKB, S1PR1, NR4A2, MYC, HOOK2, CNRIP1, KLF9, CD74, RGCC, GDF15, HMOX1, ETS1, DDR2, TGFBI, MAFF,
CXCL10, S100A10, TINAGL1, GSN, IRS2, ADM, CXXC1, TNFAIP3, GADD45A, EMP3, IFITM2, LGALS3, SPARC, NDRG1, IGFBP4, HBEGF, TGM2, SMIM29, CITED2, EPAS1, PTGS2, SERPINE1, TRIB1, LONP1, PLAUR,
SLC38A1, GATD3, MCL1, THBD, GBP2, ERRFI1, ICAM1, FOSL2, SLC2A3, TIMP1, ADAMTS1, APOE, IGFBP3, ADGRE5, ZFP36L2, ACTA2, ANXA2, CAV1, TIMP3, AKAP12, ISG20, LGALS13, FN1, IFITM1, CCL2,
MAFB, B2M, ADRB2, BCL6, CCND1, CTSS, CD9, MYADM, GADD45G, ARHGDIB, CCND2, IFIT3, FXYD5, PLPP3, TAGLN, PTP4A3, PXMP2, CXCL12, CYP1B1, CD55, SELENOP, FTH1, DPYSL2, ARL4C, PLK2,
SMAD7, TGFBR2, MRTFA, PMAIP1, CCL5, TNFRSF12A, COL1A1, CAVIN2, CLU, ETS2, LAPTM5, VEGFA, PRNP, VSIG2, ACTB, H1-2, NRP1, DUSP2, SRGN, CSTB, LRIG1, MGP, CXCL2, IER5, TUBA1A,
CD14, C3, GEM, NUPR1, MRPS12, PGAP3, BCL3, COLEC11, TAGLN2, IFIT2, TRAF3, SOCS2, NIBAN1, PDK4, SLC2A1, SERPINB8, NFIL3, CST3, NEDD9, IGFBP5, TIMP2, SERPINE2, VCAN, CNTN1, CD83,
CTDSP2, IGFBP6, TGFBR3, SDC4, LY6E, ISG15, MEF2C, MYL9, KCTD12, FAM43A, IGFBP7, PLPPR3, CORO1A, HSPA1A, G0S2, ABCA1, KLF10, EDN1, LITAF, HECA, TSC22D1, ARID5B, IRF7, TNS1, ANXA3,
CYBA, ITGB2, EGR3, MAP3K8, SAMD9L, GNG11, DUSP4, FSTL1, IFI30, MYLIP, LMNA, CRISPLD2, COTL1, GPX3, PTGER4, HERPUD1, CD93, HSPA8, COL6A1, SIK1, IL7R, ATP1B1, PFKFB3, RGS1, F2R,
IL1B, TIPARP, S100A9, COL4A1, SH3BGRL3, MFGE8, TOB1, INSIG1, GRN, CTSH, NT5E, LGALS3BP, MLF2, CAVIN1, DAB2, ANGPTL4, GLUL, COL1A2, MSN, AQP1, ALOX5AP, COL3A1, CFH, DNAJB1, FGL2,
MGLL, PLAU, S100A8, MYH9, CTSC, CTSB, IRF8, SOX4, MTCH1, TENT5A, BIRC3, ENC1, UPP1, SERPINH1, HHAT, COL6A2, ACKR3, LMO2, NR4A3, EZR, SERPING1, LSP1, PNRC1, FCGRT
